GO term: atrial cardiac muscle cell action potential
Species: Macaca mulatta
Database: Gene Ontology annotations
Description: An action potential that occurs in an atrial cardiac muscle cell.
Identifier: GO:0086014
Parent terms: is a cardiac muscle cell action potential involved in contraction; part of atrial cardiac muscle cell to AV node cell signaling
Child terms with annotated genes: membrane depolarization during atrial cardiac muscle cell action potential (3); membrane repolarization during atrial cardiac muscle cell action potential (3)
Aspect: biological process
Evidence codes: IEA electronic annotation

Genes annotated directly: involved in, IEA (6):
- ANK2 (ankyrin 2)
- KCNA5 (potassium voltage-gated channel subfamily A member 5)
- KCNE5 (potassium voltage-gated channel subfamily E regulatory subunit 5)
- KCNQ1 (potassium voltage-gated channel subfamily Q member 1)
- SCN3B (sodium voltage-gated channel beta subunit 3)
- SCN5A (sodium voltage-gated channel alpha subunit 5)

Further genes annotated to more specific terms (3):
CACNA1C CACNB2 KCNJ5
